# cellular response to methionine

Organism: Gallus gallus
Source: Gene Ontology annotations
Aspect: biological process
Evidence codes: IEA electronic annotation

Any process that results in a change in state or activity of a cell (in terms of movement, secretion, enzyme production, gene expression, etc.) as a result of a methionine stimulus.

Genes annotated directly (2):
- MTOR (mechanistic target of rapamycin): involved in, IEA
- BMT2 (base methyltransferase of 25S rRNA 2 homolog): involved in, IEA

Identifier: GO:0061431
Parent terms: is a cellular response to nutrient; is a cellular response to amino acid stimulus; is a cellular response to nitrogen compound; is a cellular response to oxygen-containing compound; is a response to methionine
